Organism: Mus musculus
Source: Enrichr library ChEA 2022
Set type: target genes near binding peaks of a transcription factor in ChIP experiments
Resource: https://maayanlab.cloud/chea3/

Genes (32):
- Wdr41 (WD repeat domain 41)
- Sp140 (Sp140 nuclear body protein)
- Cryba1 (crystallin, beta A1)
- Rlf (rearranged L-myc fusion sequence)
- Mocos (molybdenum cofactor sulfurase)
- Rapgef1 (Rap guanine nucleotide exchange factor (GEF) 1)
- Rundc3b (RUN domain containing 3B)
- Tmx4 (thioredoxin-related transmembrane protein 4)
- Sun1 (Sad1 and UNC84 domain containing 1)
- Fhit (fragile histidine triad gene)
- Pde4d (phosphodiesterase 4D, cAMP specific)
- Msh3 (mutS homolog 3)
- Faf2 (Fas associated factor family member 2)
- Trpm8 (transient receptor potential cation channel, subfamily M, member 8)
- Ipmk (inositol polyphosphate multikinase)
- Cisd1 (CDGSH iron sulfur domain 1)
- Adamts6 (ADAM metallopeptidase with thrombospondin type 1 motif 6)
- Cdh23 (cadherin related 23 (otocadherin))
- Ddx28 (DEAD box helicase 28)
- Ubtd1 (ubiquitin domain containing 1)
- Sp110 (Sp110 nuclear body protein)
- Bcl11b (B cell leukemia/lymphoma 11B)
- Sh3rf3 (SH3 domain containing ring finger 3)
- Ldlr (low density lipoprotein receptor)
- Id3 (inhibitor of DNA binding 3)
- Chd6 (chromodomain helicase DNA binding protein 6)
- Fmn2 (formin 2)
- Agbl2 (ATP/GTP binding protein-like 2)
- Foxp1 (forkhead box P1)
- Adam11 (a disintegrin and metallopeptidase domain 11)
- Pten (phosphatase and tensin homolog)
- Lcor (ligand dependent nuclear receptor corepressor)

Gene set: BCL11B 21912641 ChIP-Seq STHDH STRIUM Mouse
Study: PMID:21912641
